Organism: Homo sapiens
Source: miEAA, miRTarBase mature

microRNAs (4):
hsa-miR-124-3p, hsa-miR-196a-5p, hsa-miR-149-5p, hsa-miR-25-3p

microRNA set: CNOT11
